Organism: Homo sapiens
Source: Rat Genome Database disease ontology annotations
Evidence codes: IAGP association of genotype and phenotype

Genes annotated directly (2):
- TBX3 (T-box transcription factor 3): IAGP from ClinVar
- MRE11 (MRE11 double strand break repair nuclease): IAGP from ClinVar

Disease: eccrine porocarcinoma
A rare malignant neoplasm of the sweat glands. It most often develops as a form of degenerative progression from a benign ECCRINE POROMA.
Identifier: DOID:7566
Synonyms: eccrine porocarcinoma of skin; Eccrine Porocarcinomas; Malignant Eccrine Poroma; Malignant Eccrine Poromas; porocarcinoma
Parent terms: is a adenocarcinoma; is a eccrine sweat gland cancer
